Relations of Homo sapiens RASSF3 in curated interaction databases, through Pathway Commons

RASSF3 interacts with APP (BioGRID) [PMID 21832049]; BTRC (IntAct/BioGRID) [PMID 25900982, 26091241, 28514442, 33961781]; CBX8 (IntAct/BioGRID) [PMID 32296183]; CDC37 (IntAct/BioGRID) [PMID 24366813]; CDK3 (BioGRID) [PMID 36736316]; DAXX (IntAct/BioGRID) [PMID 32296183]; FAM110A (IntAct/BioGRID) [PMID 32296183]; FBXW11 (BioGRID) [PMID 25332235, 26091241, 33961781]; FGFR1OP2 (IntAct/BioGRID) [PMID 24366813]; FMR1 (IntAct) [PMID 31413325]; GABARAP (IntAct) [PMID 20562859]; HNRNPL (BioGRID) [PMID 28611215]; ITPRIP (IntAct/BioGRID) [PMID 32296183]; KDM1A (IntAct/BioGRID) [PMID 32296183]; KYNU (IntAct/BioGRID) [PMID 32296183]; LITAF (IntAct/BioGRID) [PMID 28514442, 32296183, 33961781]; MAP1B (IntAct/BioGRID) [PMID 24366813]; MAP1LC3B (IntAct) [PMID 20562859]; MAP1S (IntAct/BioGRID) [PMID 24366813]; MDM2 (BioGRID) [PMID 22593196]; MERTK (BioGRID) [PMID 36736316]; MOB1A (BioGRID) [PMID 37536630]; MOB4 (IntAct/BioGRID) [PMID 24366813]; PARD6B (IntAct/BioGRID) [PMID 32296183]; PDPK1 (BioGRID) [PMID 36736316].
RASSF3 interacts with RASSF2 (IntAct) [PMID 20920251]; RASSF4 (IntAct) [PMID 20920251]; RPRD1B (IntAct/BioGRID) [PMID 32296183]; SAV1 (IntAct) [PMID 20920251]; SIKE1 (IntAct/BioGRID) [PMID 24366813]; SLMAP (IntAct/BioGRID) [PMID 24366813]; STK3 (IntAct/BioGRID) [PMID 20920251, 23455922, 24255178, 24366813, 32707033, 36736316]; STK4 (IntAct/BioGRID) [PMID 20920251, 23455922, 24255178, 24366813, 35271311, 36736316]; STRIP1 (IntAct/BioGRID) [PMID 24366813]; STRN (IntAct/BioGRID) [PMID 24366813]; STRN3 (IntAct/BioGRID) [PMID 24366813]; STRN4 (IntAct/BioGRID) [PMID 24366813]; TENT5D (IntAct/BioGRID) [PMID 32296183]; TFRC (IntAct/BioGRID) [PMID 32296183]; TRIM59 (IntAct/BioGRID) [PMID 32296183]; VAPA (IntAct/BioGRID) [PMID 24366813, 35271311]; VAPB (IntAct/BioGRID) [PMID 24366813, 33961781]; XPO1 (BioGRID) [PMID 26673895]; ZNF410 (IntAct/BioGRID) [PMID 32296183].